Relations of Homo sapiens PEX12 in MSigDB transcription factor motif sets, through Pathway Commons

PEX12 has its expression controlled by ATF4; IRF1.